intermediate stratum of m1B
Mus musculus, Enrichr library Allen Brain Atlas

Set type: genes expressed above or below the brain average in a brain structure
Resource: http://www.brain-map.org/

Up-regulated or higher (301):
Abra, Acly, Adgrv1, Adss1, Agtr2, Aldh1a1, Aldh1l1, Aldoc, Alk, Amtn, Angptl1, Angptl3, Ankrd34b, Ankrd55, Ano10, Antxr1, Anxa10, Ap3s2, Apeh, Apoc4, Apoo, Asl, Atp7b, Atp8a2, Atpsckmt,
Auh, Awat2, B3gat3, Bbs4, Bcas1, Blvra, Bnip2, C1ORF233, C1ql2, C3ORF67, C8ORF76, C9ORF135, C9ORF69, C9orf72, C9ORF9, Cables2, Casp9, Cast, Ccdc89, Ccdc93, Cct8, Cd3g, Cdc37l1, Cdc7, Cdhr2,
Cdr2, Cdr2l, Cep43, Cetn1, Chaf1b, Chdh, Chrna4, Chrnb3, Clcn5, Clgn, Clptm1l, Cmklr2, Cnst, Coasy, Col11a1, Col4a2, Coq6, Coq7, Crebl2, Crebzf, Crybb2, Cubn, Cxcl2, CYP2F1, Cyp2s1,
Dbx1, Dck, Ddc, Ddx4, Ddx47, Dnpep, Drd2, Eaf1, Eif5a2, Eml2, En1, Endod1, Entpd3, Ercc6l, Esrrb, Esrrg, Esyt1, Exd1, Exosc4, Fam169a, Fam170a, Fam184a, Fam81b, Fbxw10, Fnip2,
Foxa1, Fsip2, Fyttd1, Galntl5, Gch1, Gem, Ggct, Ghsr, Glrx, Glrx5, Gltpd2, Glyctk, Gtpbp8, Gucy2c, H2aj, Hcrtr1, Hsdl1, Htr2b, Iars2, Icmt, Igsf10, Il1rl1, Inpp5f, Ints4, Invs,
Iqcj, Irf6, Iscu, Isl2, Kank4, Kbtbd3, Kcnd3, Kcng4, Kcnj14, Kcnk9, Kcns3, Kdm4d, Kif3a, Kifc3, Klf11, Klhl1, Larp4, Lefty2, Lipa, Lix1, LOC100506944, Lrrc24, Lrrc27, Lrrc61, Lrrcc1,
Lsm5, Ltbp3, Mapk1ip1l, Mark4, Mboat1, Micos10, Mif, Mkrn2, Mos, Mpl, Mrpl19, Mrpl21, Mrps27, Mtmr2, Naa50, Nanos3, Nap1l4, Nckipsd, Ndufaf2, Ndufb5, Ndufc1, Nemp1, Nhlrc1, Nkrf, Nlrp12,
Nol7, Npas1, Nrarp, Nrbp1, Nrip2, Nsmaf, Nsun4, Ntn1, Ntsr1, Ogdhl, Osbpl9, P2rx5, Pafah1b3, Paqr4, Pax5, Pcdh9, Pdcd2, Pdcl3, Pde8a, Pdilt, Pgap6, Phb1, Pigl, Plcl1, Pms1,
Poc1b, Popdc1, Postn, Ppie, Ppip5k2, Ppl, Ppm1n, Pptc7, Prkra, Prpf40b, Prss21, Psmd5, Ptger2, Rab11a, Rab34, Rai14, Rbpj, Rchy1, Recql, Recql5, Ret, Rhoq, Rida, Rimkla, Rassf4,
Rnd2, Rnf170, Rpusd4, Rragb, Scgb3a2, Sec24a, Senp5, Senp8, Serpini2, Sfn, Spp1, Sgpp2, Shd, Slc10a4, Slc13a1, Slc13a2, Slc17a8, Slc18a2, Slc18a3, Slc22a23, Slc25a15, Slc37a2, Slc39a13, Slc45a1, Slc4a9,
Slc6a3, Slc6a4, SLCO1B3, Slfnl1, Sncg, Snrnp48, Sntb1, Spin4, Spo11, Stard9, Steap2, Sv2c, Tacr3, Teddm1a, Th, Thada, Timm8a1, Tmem126b, Tmem154, Tmem53, Tnn, Trim7, Tsc22d3, Tsen15, Tsfm,
Tspan12, Ttbk2, Ttf2, Tubb1, Tubgcp3, Ube2v2, Ufsp2, UGT1A4, Upf2, Usp8, Vav1, Vma12, Vps33b, Wasf3, Wwp2, Xcr1, Xpnpep2, Xrcc3, Yes1, Zcchc17, Zfp14, Zfp622, Zic3, Zmat3, ZNF395,
ZNF665

Down-regulated or lower (300):
Abcb7, Acap3, Acer1, Adamts20, Adgrf2, Adra2a, Alas2, Alkbh1, Alox12, Alpi, Ap1s2, Apex2, Aqp2, Arhgap17, Arhgap28, Arid5a, Atad5, Axin2, B3gnt2, Bag4, Baiap2l2, Bcdin3d, Bcl2l11, Bcl9l, Bdh2,
Brpf3, C10ORF62, C11ORF85, C17ORF50, C19ORF25, C1qtnf3, C2ORF80, C3ORF30, C5ORF45, C6ORF15, C6ORF211, C8ORF74, Calhm4, Cpb2, Card11, Catsper1, Ccdc86, Ccnb2, Ccnd2, Ccnyl1, Cd28, Cd300lb, Cd37, Cd38, Cd68,
Cdca7, Cdk19, Cdt1, Cdx2, Cenpi, Cep57l1, Cldn10, Clec4a2, Cox7a1, Cplx4, Crygc, Cryl1, Crym, Csf3, Cst5, Ctsz, Cul7, Cxcl12, Dars2, Ddx3y, Disp3, Dkk1, Drc5, Dusp23, Ednrb,
Efhc1, Egfl6, Egfl7, Egfr, Hlf, Ermap, Fabp4, Fbxo6, Fgf2, Fgfbp3, Fgr, Fhl5, Fndc3b, Foxc1, Foxi3, Foxl1, Foxo1, Foxr1, Foxs1, Frzb, Fyco1, G2e3, Gabra2, Galnt7, Gbp5,
Ghrh, Gldc, Glod5, Gna14, Gpa33, Gpr149, Grm2, Hand1, Has1, Heca, Hdc, Hivep3, Hk2, Hnf4a, Hoxb3, Hoxc10, Hoxd12, Hoxd13, Hoxd3, Hoxd4, Hrh1, Htr5a, Htr7, Icam1, Il16, Il18rap,
Il1rap, Il34, Il6, Iqcf5, Irf1, Islr2, Itga8, Jrk, Kcnip2, Kcnk4, Kcnmb2, Kcns2, Kcnu1, Kif11, KIF4A, Kif6, Kmo, Krt24, Krt28, Krt39, Laptm5, Lhx2, Lhx6, Lmo2, Lonrf3,
Lpp, Lta, Ly96, Magt1, Map3k5, Mcm6, Mef2c, Mei4, Mgat4a, Mgst1, Mier2, Mmp28, Mmrn1, Mpig6b, Mpzl2, Mrgprx2, Mstn, Mybpc2, Mybpc3, Myh3, Myl2, Myo1e, Myocd, Mzf1, Ndp,
Nemp2, Ngf, Nherf4, Nol4, Nr2e1, Nr3c1, Nrk, Nt5dc2, Or51a7, OR8H1, Or9q1, Osmr, P2ry6, Pard3b, Parp9, Pcdhga1, Pcdhga4, Pcdhga6, Pcdhgb2, Pcif1, Pggt1b, Piwil4, Pkd1l3, Pkhd1, Plcb2,
Plek, Plpp4, Pnrc2, Polq, Polr2g, Popdc2, Ppp4r3b, Prelid2, Prkca, Prkd3, Prrg4, Psmd8, Ptprr, Pth, Pus3, Qrfp, Rag1, Ramp1, Rapgef6, Rasl12, Rbbp8, Rbp1, Reln, Rem2, Rhcg,
Rnf138, Rnf169, Rnf20, Rras, S100a13, S100a6, SAA2-SAA4, Sap18, Scnn1a, Sec16b, Sema3a, Serp1, Skap1, Slc16a7, Slc22a6, Slc26a11, Slc44a5, Slc46a1, Slc7a11, Smad3, Smarcad1, Socs6, Sp110, Sp7, Spaca1,
Spag8, Spata24, Srpk3, Srsf11, Ston1, Strc, Stx2, Sycp2, Syt10, Tac2, Tcp11x2, Tctn2, Tdrd1, Tekt3, Tgfb1i1, Thap1, Tiam2, Tm4sf4, Tmem100, Tmem215, Tmem52, Tnfsf15, Tnik, Tnrc18, Tns4,
Tom1l1, Trat1, Trp53inp1, Ttc29, Ttr, Txndc2, Ube2g2, Ubxn6, Uggt2, UGT2B10, Umod, Unc5c, Usp46, Vegfc, Wfdc9, Xirp1, Yipf7, Zbtb44, Zdhhc18, Zdhhc23, Zic1, ZNF184, ZNF362, ZNF408
